tumor necrosis factor production (GO:0032640)
Mus musculus, miEAA, GO Annotations indirect mature

microRNAs (110):
mmu-let-7e-5p mmu-miR-103-3p mmu-miR-106b-5p mmu-miR-1199-5p mmu-miR-124-3p mmu-miR-1258-5p mmu-miR-125a-3p mmu-miR-128-3p mmu-miR-129-1-3p mmu-miR-129-2-3p mmu-miR-129-5p mmu-miR-130a-3p mmu-miR-130b-3p mmu-miR-133a-3p mmu-miR-141-3p mmu-miR-148a-3p mmu-miR-148b-3p mmu-miR-149-5p mmu-miR-150-5p mmu-miR-152-3p mmu-miR-15a-5p mmu-miR-17-5p mmu-miR-182-5p mmu-miR-1839-5p mmu-miR-1896
mmu-miR-1928 mmu-miR-1930-5p mmu-miR-19a-3p mmu-miR-19b-3p mmu-miR-1b-5p mmu-miR-200b-3p mmu-miR-200c-3p mmu-miR-201-5p mmu-miR-203-3p mmu-miR-208a-5p mmu-miR-20a-5p mmu-miR-210-3p mmu-miR-221-3p mmu-miR-222-3p mmu-miR-26a-5p mmu-miR-27a-3p mmu-miR-297a-5p mmu-miR-297b-3p mmu-miR-298-5p mmu-miR-29a-3p mmu-miR-301a-3p mmu-miR-301b-3p mmu-miR-3064-5p mmu-miR-3069-3p mmu-miR-3085-3p
mmu-miR-3093-3p mmu-miR-3095-3p mmu-miR-3095-5p mmu-miR-3097-5p mmu-miR-31-5p mmu-miR-323-3p mmu-miR-324-3p mmu-miR-329-3p mmu-miR-340-5p mmu-miR-342-3p mmu-miR-343 mmu-miR-3473c mmu-miR-34b-5p mmu-miR-362-3p mmu-miR-363-5p mmu-miR-377-3p mmu-miR-381-3p mmu-miR-425-5p mmu-miR-433-3p mmu-miR-465a-5p mmu-miR-465b-5p mmu-miR-465c-5p mmu-miR-466a-3p mmu-miR-466b-3p mmu-miR-466c-3p
mmu-miR-466d-3p mmu-miR-466d-5p mmu-miR-466e-3p mmu-miR-466f-3p mmu-miR-466i-3p mmu-miR-466i-5p mmu-miR-466k mmu-miR-466l-3p mmu-miR-466l-5p mmu-miR-466m-3p mmu-miR-466n-3p mmu-miR-466o-3p mmu-miR-466p-3p mmu-miR-466q mmu-miR-467f mmu-miR-467g mmu-miR-489-3p mmu-miR-5123 mmu-miR-5135 mmu-miR-539-3p mmu-miR-5626-3p mmu-miR-665-3p mmu-miR-669c-3p mmu-miR-669f-3p mmu-miR-669m-3p
mmu-miR-672-3p mmu-miR-686 mmu-miR-6998-3p mmu-miR-7018-5p mmu-miR-7025-5p mmu-miR-709 mmu-miR-7220-5p mmu-miR-760-3p mmu-miR-873a-5p mmu-miR-877-5p
